GO term: negative regulation of iodide transmembrane transport
Species: Rattus norvegicus
Database: Gene Ontology annotations
Description: Any process that stops, prevents or reduces the frequency, rate or extent of iodide transmembrane transport.
Identifier: GO:1904213
Synonyms: down regulation of iodide transmembrane transport; down-regulation of iodide transmembrane transport; downregulation of iodide transmembrane transport
Parent terms: is a negative regulation of anion transmembrane transport; is a negative regulation of iodide transport; is a regulation of iodide transmembrane transport
Regulates: negatively regulates iodide transmembrane transport
Aspect: biological process
Evidence codes: IDA direct assay; IMP mutant phenotype

Genes annotated directly (2):
- Trpv1 (transient receptor potential cation channel, subfamily V, member 1): involved in, IDA PMID:17945192
- Mtor (mechanistic target of rapamycin kinase): involved in, IMP PMID:20392814
